Organism: Canis lupus familiaris
Source: Gene Ontology annotations
Aspect: biological process
Evidence codes: IEA electronic annotation

Genes annotated directly (2):
- DSP (desmoplakin): involved in, IEA
- PKP1 (plakophilin 1): involved in, IEA

GO term: desmosome maintenance
The maintenance of a desmosome. A desmosome is a patch-like intercellular junctions found in vertebrate tissues, consisting of parallel zones of two cell membranes, separated by an interspace of 25-35 nm, and having dense fibrillar plaques in the subjacent cytoplasm.
Identifier: GO:0002160
Parent terms: is a desmosome organization; is a cell-cell junction maintenance
